Organism: Homo sapiens
Source: ChEA3 tissue library, adipose
Content: genes co-expressed with the factor in samples of this tissue

Co-expressed genes (300):
TBCEL, GID8, VHL, NUP43, CNOT7, TTC9C, KBTBD4, COX11, ARL14EP, ZBED5, ATG5, ANKRA2, TRNT1, ASB8, CAND1, E2F3, IFT56, ZSCAN26, ARL8B, PSEN1, ALS2, DNAJC25, TMED10, EIF5A2, SMU1,
IREB2, HPS5, ZBTB6, PRKD3, SIKE1, KICS2, ERLIN2, PDCD6IP, TMX3, AP1G1, DCAF17, ITCH, ASB7, NUDT21, FCF1, KRABD5, TMEM248, TVP23B, MAGT1, CROT, VPS33A, C5orf22, COIL, RYBP, SS18,
ZNF597, VPS41, PRRC1, DNAJC3, KLHL7, TMEM245, SLC30A6, KLHDC10, TTC33, RCBTB1, CEP20, EPM2AIP1, THAP5, JADE3, MAPK14, ANKIB1, PMS2, EFCAB7, ARMCX5, PDP1, ALG6, TM9SF2, DHX36, RBM43, FKTN,
TASP1, AASDH, LZIC, SMAD5, ZBTB26, FBXO33, SNRNP48, ELP2, KLHL8, ETAA1, CAAP1, HSF2, KLHL20, MAP3K7, POLR2M, CPNE3, IKZF5, ZBTB33, MIS18BP1, DCUN1D4, CRCP, ZNF501, ARB2A, TRIM23, PCID2,
CMTR2, GTF2E1, SLC25A46, H4C15, UFL1, MALT1, APH1B, RAP2C, DBR1, COX15, ZNF317, INTS2, VAMP7, NUP54, SPIN1, MR1, RAD21, VIPAS39, USO1, SPIN3, GTF2H3, CHIC1, UFM1, ZNF678, ABRAXAS2,
SLC35B4, SMARCAD1, FASTKD3, TGIF2, ARID4B, NECAP1, RAB3GAP1, C6orf89, RBM45, KLHL12, MTMR4, ZFR, NDRG3, CBLL1, FAM114A2, RNF170, CPSF3, FHIP2A, PGBD1, RNF139, PYGO1, ABHD18, OTUD6B, KANSL2, ZNF491,
KPNA1, MTREX, PRKACB, FAF2, FBXO34, TTC17, COMMD2, DESI2, ZNF770, MTRR, TIGD7, APPBP2, GPRASP2, RFK, TSNAX, SEPSECS, CENPQ, SLC26A2, RANBP6, SKIC3, ELP1, SAXO6, ELMOD2, ATAD1, CLNS1A,
ZW10, CCDC117, DHX35, AKAP10, EXOC4, LMBRD2, RAF1, SET, TFAP2C, CDC42SE2, NOL11, BIVM, PRPF39, KIAA0753, NUP42, TRMT11, MED12L, TBK1, SSR1, DHX40, RARS2, SLC25A40, MIS12, EDA2R, PIGK,
GTF3C4, CCNT1, ZNF230, VEZT, UBE4A, C11orf58, PNPLA8, SLC25A12, PPP2R5C, HSDL1, TNKS, DCP2, ZNF12, CCDC43, TMX4, TRAPPC13, MTFR1, XRCC5, ZMYM1, LRRC40, PPP4R1, RIMOC1, UBAC2, RBBP9, BBX,
BZW1, ZFP91, DHX32, FYTTD1, MKRN2, NKAPD1, SDAD1, CDC40, MED20, PHTF2, NUP160, RAB33B, EIF3D, TLR10, ZBTB5, STEEP1, RPRD1B, CCDC77, ZNF572, SNX30, STAM2, ENOX2, CDC42, ABCD3, IFT88,
MSANTD4, CNOT9, BMI1, NEK9, ARMC1, BBS7, MTNAP1, PAFAH1B2, C10orf88, PIGN, SUPT3H, NAA25, SLC35E2A, DDX20, PRKAB2, CLINT1, ZNF584, CEP44, ANKRD13C, SPTLC1, CEP120, RDX, XKR6, C5orf15, ZBED8,
PSMD5, SNX14, ZNF354C, AP3M2, TAF2, MYNN, PANK2, TRIQK, AP1AR, KPNB1, SF3A3, MTRF1, SLC39A9, FPGT, MTPN, EEF1G, SLC35D1, GOLGA1, KLHL15, PLPP6, PRMT3, METTL14, GORAB, TMEM39A, RFC3

Transcription factor: HMG20A (high mobility group 20A)
